Set: UBOX5
Species: Homo sapiens
Database: Harmonizome dataset Pathway Commons Protein-Protein Interactions
Description: U-box domain containing 5. This gene encodes a U-box domain containing protein. The encoded protein interacts with E2 enzymes and may play a role in the ubiquitination pathway. Alternate splicing results in multiple transcript variants. [provided by RefSeq, Jun 2012] (NCBI Entrez Gene Database, 22888)
Link: http://www.ncbi.nlm.nih.gov/gene/22888
Set type: interacting protein
Association: protein-protein associations from low-throughput or high-throughput protein-protein interaction data
Measurement: association by data aggregation

Genes (20):
MLH1, NEDD4, TRAF6, TRAIP, TRIM23, UBC, UBE2D1, UBE2D2, UBE2D3, UBE2D4, UBE2E1, UBE2E2, UBE2E3, UBE2H, UBE2K, UBE2L3, UBE2V1, UBE2W, USP2, VCP
